Organism: Saccharomyces cerevisiae S288C
Source: Gene Ontology annotations
Aspect: biological process
Evidence codes: IBA biological aspect of ancestor; IDA direct assay; IEA electronic annotation; IMP mutant phenotype

Genes annotated directly (7):
- ELP2 (Elongator subunit ELP2): involved in, IMP PMID:14551258
- URM1 (ubiquitin-related modifier URM1): involved in, IDA PMID:10713047; IDA (has input AHP1) PMID:14555475; IMP (has input AHP1) PMID:14555475; IBA; 1 more
- URE2 (glutathione peroxidase): involved in, IMP PMID:14551258
- NCS2 (Ncs2p): involved in, IMP PMID:14551258; IEA
- ELP6 (Elongator subunit ELP6): involved in, IMP PMID:14551258
- NCS6 (Ncs6p): involved in, IMP PMID:14551258; IEA
- UBA4 (Uba4p): involved in, IDA PMID:10713047; IMP (has input AHP1) PMID:14555475; IBA; IEA

GO term: protein urmylation
Covalent attachment of the ubiquitin-like protein URM1 to another protein.
Identifier: GO:0032447
Parent terms: is a protein modification by small protein conjugation
